# Smoldering systemic mastocytosis

Organism: Homo sapiens
Source: Orphanet rare diseases and associated genes

A rare, slowly progressive form of systemic mastocytosis (SM) characterized by gradual accumulation of neoplastic mast cells in the visceral organs. Patients typically present with splenomegaly, hypercellular marrow and, in most cases, urticaria pigmentosa-like skin lesions.

Associated genes (1):
- KIT (KIT proto-oncogene, receptor tyrosine kinase): disease-causing somatic mutation(s)

Identifier: ORPHA:158775
Parent terms: is a Systemic mastocytosis
